Organism: Rattus norvegicus
Source: Gene Ontology annotations
Aspect: biological process
Evidence codes: IEA electronic annotation

Genes annotated directly (1):
- Mthfd1l (methylenetetrahydrofolate dehydrogenase (NADP+ dependent) 1-like): involved in, IEA

Further genes annotated to more specific terms (248):
Aldh1a2, Gatm, Aloxe3, Park7, Myo5a, Gad2, Hpgds, Ggt5, Mtrr, Gsto1, Asns, Daglb, Acsm5, Cyp7a1, Upb1, Pla2g10, Shmt1, Tecrl, Cyp1a1, Elovl1, Acsm2, Acot7, Gstm4, Glul, Folh1,
Abhd1, Qki, Acsbg1, Plp1, Tecr, Acox1, Sphk1, Srr, Hsd17b12, Cyp7b1, ENSRNOG00000070521, Pcbd1, Psat1, Dhrs3, Htt, Prxl2b, Hsd17b8, Ptges3l, Acsm4, Acox2, Ass1, Sardh, Camp, Ptgs1, Pla2g4f,
Mgst3, Cyp2c11, Aldh1a7, Fads2, Hacd1, Star, Nags, Scd4, Ndufab1, Kyat3, Psph, Tmem135, Pycr1, Hoga1, Aldh1a3, Gpt2, Haao, Hacd3, Fads2b, Cacna1a, Gulo, Acaa1a, Ltc4s, Cbr4, Bcat2,
Elovl6, Cbs, Fads3, Otc, ENSRNOG00000069013, Fabp1, Sephs2, Ptgs2, Hacd2, Alox12b, Amacr, Gamt, Prg3, Hsd17b10, Nanp, Abcd3, Glud1, Sco1, Hao1, Lipc, Gstm7, Phgdh, Uros, Abhd3, Scd3,
Mcat, Akr1d1, Rdh10, Shmt2, Acss2, Pnlip, Pkm, Hnf1a, Got2, Pla2g4a, Acly, Gstp1, Cth, Asl, Olah, Aspa, Elovl3, Carns1, Acaa1b, Cyp4a2, Acaca, Ptges3, Bhmt, Pnliprp2, Acsm1,
Dhrs9, Dao, Acot8, Cyp39a1, Akr1c8, Acsl1, Acsbg3, Alox5, Gls, Acss1, Rgn, Agxt, Acsl3, Pecr, Cyp4a1, Lpl, Cyp4a8, Cad, Nans, Gabrb3, Oxsm, Mthfd1, Sigmar1, Syk, Elovl4,
Bdkrb1, Mlycd, Pnpla8, Mtr, Ptges, Sephs1, Ptgds, Ehhadh, Pla2g5, Bhmt2, Per2, Cd74, Abcd1, Mthfd2, Abcd2, Abcc1, Abhd2, Lias, Gad1, Alox12, Pnliprp1, Scp2, Acacb, Alox5ap, Mthfr,
Fads1, ENSRNOG00000063421, Nit2, Pla2g1b, Alox15, Sds, Ins2, Pcbd2, Acsl4, Asah2, Errfi1, Scd2, Armc5, Aox1, Aldh1a1, Scd, Decr2, Alox15b, Pycr2, Cyp4a3, Gstm1, Ggt1, Aldh8a1, Pah, Pklr,
Kynu, Lta4h, Elovl5, Ido1, Fasn, Lipg, Elovl2, Me3, Baat, Akr1a1, Got1, Cyp27a1, Rbp1, Hacd4, Fcer1a, Gne, Tbxas1, Cyp4a2l1, Agxt2, Pck2, Oat, Pkml1, Hsd17b4, Cthrc1, Acsm3,
Mgst2, Gstm2, Cyp8b1, Kmo, Ugdh, Elovl7, Ptgis, Mif, Dpys, Slc27a2, Ptges2, Pycr3, Ptges3l1, Dpyd, Acsbg2, Mthfd1-ps1, Pfkfb1, Pex2, Aldh18a1, Slc27a5, Acsf3, AABR07054614.1, Cyp2c23

GO term: carboxylic acid biosynthetic process
The chemical reactions and pathways resulting in the formation of carboxylic acids, any organic acid containing one or more carboxyl (-COOH) groups.
Identifier: GO:0046394
Synonyms: carboxylic acid anabolism; carboxylic acid biosynthesis; carboxylic acid formation; carboxylic acid synthesis
Parent terms: is a carboxylic acid metabolic process; is a small molecule biosynthetic process
Child terms with annotated genes: sulfur amino acid biosynthetic process (12); UDP-glucuronate biosynthetic process (1); alanine biosynthetic process (1); uroporphyrinogen III biosynthetic process (1); serine family amino acid biosynthetic process (12); aromatic amino acid biosynthetic process (3); branched-chain amino acid biosynthetic process (1); L-ascorbic acid biosynthetic process (4); carnosine biosynthetic process (1); dicarboxylic acid biosynthetic process (11); N-acetylneuraminate biosynthetic process (3); icosanoid biosynthetic process (49); monocarboxylic acid biosynthetic process (167); proteinogenic amino acid biosynthetic process (44); non-proteinogenic amino acid biosynthetic process (11)
